# Menthol

Organism: Homo sapiens
Source: Harmonizome dataset CTD Gene-Chemical Interactions
Set type: chemical
Association: gene-chemical associations by manual literature curation
Measurement: association by literature curation

Genes (17):
- GABRB2 (gamma-aminobutyric acid type A receptor subunit beta2)
- UGT2B7 (UDP glucuronosyltransferase family 2 member B7)
- UGT2B11 (UDP glucuronosyltransferase family 2 member B11)
- TOP2B (DNA topoisomerase II beta)
- RHOA (ras homolog family member A)
- RHOB (ras homolog family member B)
- TOP1 (DNA topoisomerase I)
- RAP1A (RAP1A, member of RAS oncogene family)
- CYP2B6 (cytochrome P450 family 2 subfamily B member 6)
- FOS (Fos proto-oncogene, AP-1 transcription factor subunit)
- GABRG2 (gamma-aminobutyric acid type A receptor subunit gamma2)
- MAPK8 (mitogen-activated protein kinase 8)
- UGT2B15 (UDP glucuronosyltransferase family 2 member B15)
- GABRA1 (gamma-aminobutyric acid type A receptor subunit alpha1)
- CASP3 (caspase 3)
- TOP2A (DNA topoisomerase II alpha)
- TRPM8 (transient receptor potential cation channel subfamily M member 8)

Link: http://ctdbase.org/detail.go?type=chem&acc=D008610
